PD084911
Homo sapiens, Probes & Drugs

Targets (4):
- CCR5 (C-C motif chemokine receptor 5): biochemical pActivity 8.55; cellular pActivity 8.52
- CHRM3 (cholinergic receptor muscarinic 3): biochemical pActivity 6.14
- CHRM1 (cholinergic receptor muscarinic 1): biochemical pActivity 6.24
- CHRM2 (cholinergic receptor muscarinic 2): biochemical pActivity 6.34
